snowflake vitreoretinal degeneration
Rattus norvegicus, Rat Genome Database disease ontology annotations

An eye degenerative disease characterized by fibrillar degeneration of the vitreous humor, early-onset cataract, minute crystalline deposits in the neurosensory retina, and retinal detachment that has material basis in heterozygous mutation in KCNJ13 on chromosome 2q37.1.

Identifier: DOID:0111570
Synonyms: snowflake degeneration in hereditary vitreoretinal degeneration; SVD; vitreoretinal degeneration, Snowflake type
Parent terms: is a autosomal dominant disease; is a retinal degeneration; is a eye degenerative disease
Evidence codes: ISO sequence orthology

Genes annotated directly (1):
- Kcnj13 (potassium inwardly-rectifying channel, subfamily J, member 13): ISO from CTD; ISO from OMIM
